Organism: Schizosaccharomyces pombe
Source: PomBase single-locus phenotype annotations

Genes whose perturbation gives this phenotype (2):
- adh1 (alcohol dehydrogenase Adh1): adh1delta (deletion, Substance quantification) PMID:15040954
- adh4 (alcohol dehydrogenase Adh4): adh4delta (deletion, Substance quantification) PMID:15040954

Phenotype: normal fermentation
A cellular process phenotype observed in the vegetative growth phase of the life cycle in which fermentation is normal (i.e. indistinguishable from wild type).
Identifier: FYPO:0000434
Synonyms: normal fermentation during vegetative growth; normal fermentative metabolism
Parent terms: is a normal cellular process during vegetative growth
